Organism: Xenopus tropicalis
Source: Gene Ontology annotations
Aspect: cellular component
Evidence codes: IBA biological aspect of ancestor

Genes annotated directly (1):
- cul9 (cullin 9): part of, IBA

GO term: Cul7-RING ubiquitin ligase complex
A ubiquitin ligase complex in which a cullin from the Cul7 subfamily and a RING domain protein form the catalytic core; substrate specificity is conferred by a Skp1 linker and an F-box protein.
Identifier: GO:0031467
Synonyms: CDL7 complex; CRL7 complex; cullin-RING ligase 7; SCF7 complex
Parent terms: is a cullin-RING ubiquitin ligase complex
